Transcription factor: PURA (purine rich element binding protein A)
Species: Homo sapiens
Database: ChEA3 tissue library, skin
Content: genes co-expressed with the factor in samples of this tissue

Co-expressed genes (300):
MRPL20P1, RP11-76E16.2, CLIC4P3, RP11-155G14.1, TMEM203, HIBADH, GMCL2, ATP5PDP3, RPL19P13, RP11-72H11.1, RP11-402L1.12, PABPC1P9, TMX4, DMAP1, SMPD4, RP11-366M4.17, CTC-550B14.1, ANKRD34A, GS1-309P15.4, RP11-417N10.5, AC007325.3, AC023491.1, RP11-601I15.1, RP11-24C14.1, RP11-54D18.4,
SNAPIN, RP11-270L13.1, RP11-269C4.1, HNRNPA1P13, AC019129.1, BTF3P10, RPL36AP55, RP5-882O7.1, CTC-458A3.1, RPS24P13, RP13-258O15.1, DMXL2, KIAA1958, RPL19P11, RP1-127B20.4, AC073264.10, RPL10AP3, RPL13P6, RP11-104C4.6, RBMS1, RP11-681N23.1, RP11-934B9.3, ZNF582, TENT4B, ADAM1A,
TPI1P4, HAUS3, RP11-1109M24.14, CTC-232H10.1, ZNF321P, RP11-179H18.5, PQBP1, RSL24D1P6, RP11-333A23.1, CTA-215D11.4, HSP90AB6P, LIN7B, CYP2F1, CTTNBP2, RP11-242C24.2, BNIP3P27, AC021016.7, RPL21P40, AC008753.3, AC073476.1, MRPL57, RP11-157F20.1, RPS12P26, SIRPB1, RP11-829H16.2,
WDR25, BRD10, AP3S1, RP11-630I5.1, SWI5, RPL5P14, AC025750.5, STK40, UBE2E2, RP11-529H20.3, GABARAP, CTRL, RP3-417G15.1, RP11-179A10.2, RP11-55K22.2, RP4-781L3.1, RP11-281O15.7, RP11-57C19.2, WDR45BP1, RP11-183G22.1, AC005786.3, RPL5P5, USP30, CTD-2218G20.1, SIRPAP1,
RP11-436H11.1, ZFC3H1, ACSM5, BTF3P7, RPS11P7, RPL7P16, RPL37AP8, ATG2B, RP11-697H10.1, RP11-325P15.2, RP1-273G13.1, RAB3GAP2, RP11-113C12.2, MYL6P5, NDUFAF6, RP11-344H11.5, RPSAP46, HNRNPA1P8, RPL18AP16, GABRA1, JADE3, CEND1, RP11-558O12.1, PABPC1P2, GFRAL,
PET100, USP6, TMOD2, SPATA18, TTC32, RPL23AP65, RP11-244J10.1, BCAS2, TNRC6C, CUL4A, COX20P1, HOOK3, CHRNA6, RP4-597J3.1, PXMP2, MYL6P1, SMAD4, RP11-504P24.3, RP11-83J16.3, RPL23AP37, RPL21P18, RP11-627K11.1, BTF3P6, RPL21P8, RPL21P32,
CTD-2090I13.3, TMEM171, FTLP15, RPL21P131, HYCC2, KMT2E, ANKRD13C, CD300LG, NCK1, UNC45A, NKAPD1, AP003068.18, ZNF772, ZNF354C, KIF3A, RP3-348I23.3, RP11-685B14.1, CDK2AP2, TAL1, KCTD18, ARHGAP24, GRIN2C, IL17RA, ATOH8, PARP11,
RPL23AP57, YWHAZP2, RPL23AP18, ZMYM2, CHSY1, LRIG2, TERF2IP, ZNF44, TMEM65, RP11-290O12.1, PCDHB16, USP32P1, GAN, TXNDC15, CYP21A2, CLCN3, SOX6, CPEB2, PIK3CA, RPL5P12, RORA, CPEB3, ATAD2B, TCF4, MAP3K1,
PTPN12, AFF1, YTHDC2, CCDC14, RNPC3, SIAH1, TMEM106B, FAM135A, CTC-484M2.1, XKR6, RP11-92K2.2, REST, CILK1, RP11-686G8.1, FBXW7, CDC42SE2, RETREG2, TPRG1, PCF11, SRRM1, CCDC144CP, CHPT1, RPL10AP5, NUDT4, PCMTD1,
CPM, RPS6KA5, BCL11A, CLEC2A, NHLRC2, NEBL, PLEKHA1, AC010677.5, YTHDC1, TAF1, EPS15, SMIM14, DCTN5, BCL11B, ARID1B, PDCD4, CREB1, SLC2A10, MRPS7, CD1A, HSPA8P5, MOB1B, CNTNAP3B, NAB1, P2RY14,
CARD8, HIPK1, ZBTB18, LYRM7, ZC2HC1A, XRN1, FCF1P2, CD1E, RAB40B, RAB14, C1orf52, RAPGEF4, SLC35A3, RP11-941H19.1, RIOX2, ZNF649, TNFRSF19, SH3BP2, SRSF8, ARHGEF26, MBNL2, ZNF33A, PARG, FAM184B, ARPIN,
HEATR5B, ADNP2, PPIG, SH3D19, ZNF677, RPL36AP26, ZC3H6, NFIB, N4BP2L1, EGLN1, MAP4K5, DLG2, POLR2M, RCAN3, ZNF431, SLC44A1, ZDHHC17, AADACL2, SASH1, NPPB, GLB1L3, SMARCA2, PTGER3, TULP4, GLCCI1
